microRNA set: Subarachnoid hemorrhage traumatic
Species: Homo sapiens
Database: miEAA, MNDR precursor

microRNAs (63):
- hsa-let-7g
- hsa-mir-342
- hsa-mir-624
- hsa-let-7i
- hsa-mir-508
- hsa-mir-4763
- hsa-mir-629
- hsa-mir-302a
- hsa-mir-125a
- hsa-mir-30d
- hsa-mir-4668
- hsa-mir-149
- hsa-mir-182
- hsa-mir-27a
- hsa-mir-15a
- hsa-mir-150
- hsa-mir-1228
- hsa-mir-30e
- hsa-mir-301a
- hsa-mir-92b
- hsa-mir-501
- hsa-mir-514b
- hsa-mir-3613
- hsa-mir-3162
- hsa-mir-574
- hsa-mir-143
- hsa-mir-489
- hsa-mir-106b
- hsa-mir-152
- hsa-mir-937
- hsa-mir-502
- hsa-mir-4695
- hsa-mir-337
- hsa-mir-20b
- hsa-mir-18b
- hsa-let-7d
- hsa-mir-744
- hsa-mir-145
- hsa-mir-708
- hsa-mir-223
- hsa-mir-222
- hsa-mir-28
- hsa-mir-339
- hsa-mir-409
- hsa-mir-500a
- hsa-mir-376c
- hsa-mir-425
- hsa-mir-199b
- hsa-mir-4745
- hsa-mir-27b
- hsa-mir-99b
- hsa-mir-532
- hsa-mir-519b
- hsa-mir-29a
- hsa-mir-1301
- hsa-mir-21
- hsa-mir-210
- hsa-mir-345
- hsa-mir-30b
- hsa-mir-204
- hsa-mir-660
- hsa-mir-510
- hsa-mir-1224
